Organism: Homo sapiens
Source: Harmonizome dataset COMPARTMENTS Text-mining Protein Localization Evidence Scores 2025
Set type: cellular component
Association: protein-cellular component associations from automated text-mining of biomedical literature
Measurement: association by text-mining

Genes (1000):
LAMP1, TPCN2, RAB5A, MCOLN1, CTSS, EEA1, TLR9, NPC1, TLR7, CTSD, TPCN1, CTSB, PIKFYVE, TFEB, UNC93B1, VPS35, TLR3, CTSL, LAMP2, RAB7A, RAB11A, DNAH8, MCOLN3, TLR8, MCOLN2,
NPC2, LRRK2, APP, MTOR, CD63, SNCA, SMPD1, SQSTM1, TLR4, ATG5, CD4, ATP13A2, RAB29, MYD88, STX17, FBF1, ULK1, CD8A, TFRC, ACE2, TLR2, BECN1, IL1B, TNF, TMPRSS2,
IFNG, PIK3C3, ATP12A, ATP4A, VPS26A, IFNB1, IGF2R, IL6, VAMP7, CHMP2B, ATG7, VPS29, RAB10, FIG4, SORL1, VAC14, ATG14, ATG16L1, RAB8A, GABARAPL2, GABARAPL1, EGFR, LGMN, TLR1, TSG101,
TMEM106B, GBA1, VPS39, IRF3, IFNA1, TBK1, VPS4A, RIGI, MAP1LC3B, VAMP8, FURIN, AKT1, IRF7, SLC15A4, SORT1, RAB4A, TMEM175, APOE, ATG12, PINK1, BACE1, RAB35, GAPDH, TARDBP, CGAS,
EGF, TLR5, RAB27A, ARL8B, VPS18, HSPA8, MAPT, ARL5B, CLCN7, TLR6, SNAP29, GABARAP, RB1CC1, UVRAG, PRKN, ARF6, SNX1, PRICKLE1, WIPI2, PSEN1, SLC6A4, VPS11, SYNJ1, OSBP, TGOLN2,
UBXN6, VAPA, GRN, IL10, ATG3, ATG13, BST2, AGFG1, VCP, SPG11, VPS16, PIK3CA, PIK3CB, CALCOCO2, VPS33A, CD86, VPS8, PIK3CG, CANX, CASP1, PIK3R4, WIPI1, IFIH1, CCZ1B, ZFYVE27,
IFITM3, METAP1, CNPY3, BIN1, LDLR, HGS, ASAH1, PLEKHM1, IL18, TLR10, ZFYVE26, ATG9A, LGALS8, CD300C, CAV1, TFE3, STARD3, HSPA4, VTI1B, INS, ARF1, VPS13C, CD81, SCARB2, SNX2,
TBC1D15, GOLPH3, ERVW-1, CCL2, CSF2, CD80, RUBCN, CD9, CASP3, CLN3, CD209, NEDD4, JPT2, TRAF6, SNX27, STX7, ERBB2, MAVS, PICALM, ITGAX, PLD3, SNX5, CTSC, TBC1D5, PXDNL,
IL4, TP53, OPTN, IL2, NFKB1, CLTC, AIM2, TREM2, GOLGA2, BCL2, TMEM192, TGFB1, TIRAP, RABIF, CD40, CHMP2A, SNX3, SNAPIN, RAB6A, VAPB, VAMP3, CD44, CLTCL1, MYC, TGFBRAP1,
SRC, IRAK1, IFITM2, IL1A, ATG101, PPT1, OSBPL5, UGCG, SH3GL2, DNM2, SMPD2, CTSE, RAB1A, SEC22B, LRP2, IFITM1, ITGAM, WDR81, STX6, RAB2A, NBR1, FLOT1, TRAF3, CXCL10, SMPD3,
PSEN2, RAB32, VPS26B, SYT7, YKT6, SCARB1, HMGB1, AP5Z1, MON1A, SOD1, SNX6, CD274, HSP90AA1, CD74, ALS2, C1D, STIM1, TAX1BP1, STAT1, RIN3, PARK7, STAT3, OSTM1, CTSF, CIDEB,
CXCL8, MAP1S, DHX58, SNX14, IRF5, IFNAR1, GOLGB1, SLC15A3, WASHC5, CALR, PLEK2, CTSK, HLA-DMA, IFI30, RAB5B, NOD2, PLEK, ABCA1, VPS13A, PLEKHM2, ITPR1, ITPR3, P2RX4, HSP90AB1, MAP1B,
IRAK4, ITIH4, PDCD6IP, TYRP1, RABGEF1, SNX13, MAP1LC3A, SDCBP, FCGRT, LYST, PTEN, ANXA5, DNAJC13, CDC42, NOD1, BDNF, DNAJC6, LY75-CD302, ASGR1, CTNNB1, CYCS, ANXA7, PDCD6, SNAP23, RNF26,
RAB14, ERV3-1, CXCR4, ATP6V0A1, RAB39B, SCGB1D1, ERVFRD-1, SH3GL1, STX16, CALM3, RAB38, IRGM, FN1, RPS6KB1, VAMP2, SH3GL3, MITF, CLN5, PTPRC, RAB27B, CCL5, ZFYVE1, WDR45, SMCR8, PI4K2A,
CALML5, LGALS4, LAMTOR1, PRNP, CALML4, TOMM20, RHEB, SLC38A9, CD1D, CALML3, CALML6, GSK3B, CTSZ, EPS15, RETREG1, LY96, EPG5, STX8, CHMP6, RAB5C, UBQLN2, STAM, PIP4P1, CLCN3, AMBRA1,
MAPK3, M6PR, FOLR3, HIF1A, CD47, IST1, SPAG9, ICAM1, IKBKE, SLC11A2, LRRK1, OCRL, PI4KB, MAPK8IP3, GM2A, CTNS, MFN2, RNF103-CHMP3, HSPA5, RAB7B, DCTN1, CSF1, PI3, IZUMO1R, CYBB,
CCDC93, CFTR, NRP1, HSP90B1, RRAGC, ADAM10, WDR91, FCGR3B, CLCN6, RPTOR, SLCO6A1, SBF2, MTMR2, JUN, PLD4, SYK, VDAC1, CD38, CCL3, GLB1, CTRL, ATP6V1A, IFI16, ZNF395, LOC124905743,
STX5, ATG10, APOL1, RAB21, ANXA2, SPTLC1, FUS, CLU, VTI1A, FOLR2, VAMP4, SPTLC2, AIF1, RHOA, CLEC7A, APPL1, OGA, CD68, MAP1LC3C, RAB22A, VPS25, ABCA2, WDR41, SIDT2, RAB9A,
CCR5, AMPH, GP2, TREX1, VPS13D, SAXO6, CHAMP1, GOLGA1, CERT1, ULK2, GTPBP1, SPAST, RAB12, TOLLIP, CLCN5, RYR1, DNM1L, WAS, CD19, USP8, SNX17, CASP8, TCIRG1, PFN1, WASHC1,
GFAP, ARL8A, GALC, RMC1, SPTLC3, VPS4B, FLCN, IL13, TRIM16, EIF2AK2, GSDMD, CLN8, MRC1, GBA2, CST7, VPS37A, BLOC1S1, CD36, CUBN, LSM12, STING1, SREBF2, VPS54, CD2AP, PFN3,
AXL, VPS41, SERINC5, STAM2, RNASET2, BSG, VPS13B, PFN4, STARD3NL, MTM1, PLA2G6, WASHC4, TECPR1, MMP9, IRF1, TOM1, ATP6AP2, FBXO7, SNX19, CTLA4, LAMTOR2, SPHK1, CCDC22, BNIP3L, ZUP1,
WASHC3, SIGMAR1, DNM1, SAMHD1, VPS53, STAMBP, ICAM3, CHMP1B, FCGR2A, WDFY3, AGER, RIPK1, PDZD8, ISG15, APOA1, BCR, VPS45, PLAA, MADD, ATL3, TSC2, BNIP3, ADAM17, RAB3A, RYR2,
VPS36, CD40LG, FOXP3, NAGLU, STX4, FLOT2, GZMB, SDCBP2, FASLG, SNX4, FCGR2B, TMEM41B, BAX, SEC62, NLRC4, CTSV, IFITM10, RABEP1, FOLH1, TRPV4, ABCG1, CD28, SH2D3A, ATP7A, UBAP1,
SLC66A1, SEC61A1, GPNMB, NAT8, BECN2, APOB, BAG3, DNASE2, TFEC, SLC9A9, LGALS9, RRAGA, UBE2N, NRBF2, DDX53, RILPL1, MGRN1, PMCH, CHUK, DPP4, TICAM1, ATG4B, ATP6V1H, XBP1, VPS28,
CD276, MYH14, SERPINA4, AGXT, NGF, VPS50, CHMP1A, RPS6KB2, GOLGA4, KIF5B, ABCB1, RAB39A, IKBKB, CX3CR1, RAB26, ERN1, DDX41, NFKBIA, CST3, USP19, TNFRSF1A, VPS35L, ORAI1, IFIT1, CTSA,
VPS33B, PTPN23, CLEC16A, CD1C, FZR1, RAB24, PLD2, DICER1, RTN3, YOD1, NTRK2, DNAJC5, BCL2L1, NCSTN, BTK, ESX1, GOLIM4, ATP6V0C, PLCG2, BTRC, IDE, SYT1, ANXA1, HLA-A, AGO2,
HMGCR, ATP6V1B2, SIGLEC1, SNX9, ABCA7, ATP7B, CLEC4M, RBFOX3, CCL4, PPP1CA, CD83, TYROBP, FYN, BORCS6, ACE, HSPB3, CLINT1, ESR1, RAB43, TRPA1, ABCB9, EPN3, VMP1, CTSH, SIRT1,
ATG2A, SERINC3, SLC11A1, SPHK2, NCOA7, MUL1, MAPK8, STEAP3, RIPK3, STX12, TLCD3B, TYR, PPARGC1A, IL1R1, TBC1D2, RUFY1, CREB1, SNAP91, RNASEL, CLN6, IFNA2, PDIA3, STUB1, CD82, TFAM,
RMDN3, PPARG, LTF, COMMD1, BORCS5, SNAP25, IGF1, IFITM5, RAB8B, EPN2, C3, MFN1, TH, B2M, GORASP2, CXCL1, UNC13D, NPLOC4, MMP2, CD33, TRPM1, PMEPA1, SYN1, ATP6V0A2, GDNF,
CDK5, TRPC1, MX1, TEX264, MUC1, SYP, CXCL12, SIDT1, ABCA4, SYNJ2, USP6, PCSK9, MAPK1, VPS51, NTRK1, MMP14, CST4, CERS2, ANXA8L1, LMAN1, CERK, HDAC6, RAB34, SLC2A1, LYN,
TRPM2, IDO1, SARM1, FBXO27, MMEL1, NLRP1, CLEC4A, NSG1, NEDD4L, CCPG1, KCTD11, CTTN, WASL, KDR, ATP6V0D1, LAMTOR4, ABCB6, COPB1, ATG4D, PECAM1, EDEM1, HCLS1, FIS1, MAN2C1, SLC17A5,
SLTM, SGMS1, CD69, EIF2AK3, TIMD4, TRPV1, IL5, SLC9A7, SLC31A2, BORCS7, EHBP1L1, TAPBP, MFSD8, SORCS1, ATP6V1C1, LITAF, FCGR1A, LGALS9C, CBL, MCU, CLEC9A, AMFR, FUNDC1, POTEF, AP4E1,
TRPV6, PI4KA, TECPR2, SIRPA, ATP6V0A4, SNF8, SLC6A3, CLCN4, ATF6, SDC1, IFNL1, CSF3, KIF5A, RAB18, CD163, PRKD1, SERPINE2, GGA3, COG4, TRIM21, TRIM5, IL3, TRPV2, TNFSF10, PRKACG,
CCR7, VPS52, RBSN, CIITA, CHMP4B, ANO10, YWHAQ, REEP1, PRKACB, AP2M1, DNAJB1, KIF1A, TMED7-TICAM2, SOAT1, RAB33B, STK11, IKBKG, INPP5D, SBF1, CD1B, TBC1D24, JAK1, CASP9, SNX25, CD207,
PLK1, OS9, TAB2, SELENOP, MLKL, XPR1, TINAGL1, PRSS57, ANO6, STAT2, ACD, CCR2, TRPM7, SREBF1, ANKRD27, EPHA2, ACBD3, APOBEC3G, STEAP1, ADRB2, G3BP1, NOTCH1, HSPA1B, UFD1, RNASE2,
RAB25, SPI1, GRIA1, EHD1, GUSB, BLOC1S6, CTSG, GBP1, IL15, GGA1, PDCD1, PLIN2, VPS72, MCL1, PRG2, PPP1R21, VTA1, RIPK2, FTH1, CHMP5, PYCARD, CLEC4C, INSIG1, TRAT1, BLOC1S2,
PARP1, CD22, BIRC5, LY6E, GRAMD1B, ZKSCAN3, LRP10, GNPTAB, SLC15A2, RAB1B, ATP6V1E1, AP1S2, IRF9, ARRB1, B3GNT3, STX1A, TMEM106C, KCNA3, CTSW, TMC6, OSBPL8, IRAK2, EPCAM, FOXO3, EXOC6,
CSF1R, USP15, EIF4EBP1, RAB23, ARSA, TRPC3, UNC13B, EGFL7, AXIN1, CAMKK2, ITGAE, PSMD5, INSR, PKD2L2, CERS1, CD163L1, ATXN3, MERTK, LRP6, GAK, OSBPL6, IL7, ITCH, WDR45B, MANBA,
RHOB, KLRK1, ATP6AP1, RNF115, TJP1, UBE2QL1, HMOX1, MARCHF1, ABCG2, KXD1, ARRB2, CFL2, APOD, PITPNM1, TTR, H3C7, H3-3B, STX3, MEFV, PIK3C2B, ATP10B, P2RY12, MBTPS1, TRPM4, EFNA5,
CXCL9, BEST1, USP6NL, BRAF, RRAGD, IRF8, EZR, TYRO3, RAB13, H3C13, CD79B, SYT12, PTPN1, OAS1, H3-7, H3-5, THY1, MYO5A, H3-4, MYOM2, GOSR1, CDC16, APH1A, SPART, SH3TC2

Gene set: Endolysosome
An transient hybrid organelle formed by fusion of a late endosome with a lysosome, and in which active degradation takes place. (Gene Ontology, GO_0036019)
Link: http://amigo.geneontology.org/amigo/term/GO:0036019
